Organism: Homo sapiens
Source: Harmonizome dataset HMDB Metabolites of Enzymes
Set type: metabolite
Association: protein-metabolite associations by manual literature curation
Measurement: association by literature curation

Genes (34):
- APOA1 (apolipoprotein A1)
- APOA4 (apolipoprotein A4)
- APOA5 (apolipoprotein A5)
- APOB (apolipoprotein B)
- APOC3 (apolipoprotein C3)
- APOE (apolipoprotein E)
- CD36 (CD36 molecule (CD36 blood group))
- CEL (carboxyl ester lipase)
- CES1 (carboxylesterase 1)
- CETP (cholesteryl ester transfer protein)
- CPT1A (carnitine palmitoyltransferase 1A)
- CPT1B (carnitine palmitoyltransferase 1B)
- CPT2 (carnitine palmitoyltransferase 2)
- DGAT1 (diacylglycerol O-acyltransferase 1)
- DGAT2 (diacylglycerol O-acyltransferase 2)
- LIPA (lipase A, lysosomal acid type)
- LIPC (lipase C, hepatic type)
- LIPE (lipase E, hormone sensitive type)
- LIPF (lipase F, gastric type)
- LIPG (lipase G, endothelial type)
- LPL (lipoprotein lipase)
- MGLL (monoglyceride lipase)
- MOGAT1 (monoacylglycerol O-acyltransferase 1)
- MOGAT2 (monoacylglycerol O-acyltransferase 2)
- MOGAT3 (monoacylglycerol O-acyltransferase 3)
- MTTP (microsomal triglyceride transfer protein)
- P4HB (prolyl 4-hydroxylase subunit beta)
- PLB1 (phospholipase B1)
- PNLIP (pancreatic lipase)
- PNLIPRP1 (pancreatic lipase related protein 1)
- PNLIPRP2 (pancreatic lipase related protein 2 (gene/pseudogene))
- PNPLA3 (patatin like domain 3, 1-acylglycerol-3-phosphate O-acyltransferase)
- PNPLA4 (patatin like domain 4, phospholipase and triacylglycerol lipase)
- SLC27A1 (solute carrier family 27 member 1)

Gene list: TG(22:2(13Z,16Z)/22:5(4Z,7Z,10Z,13Z,16Z)/22:5(7Z,10Z,13Z,16Z,19Z))
Link: http://www.hmdb.ca/metabolites/HMDB54568
